Gene group: Threonyl-carbamoyl transferase complex (TCTC)
Species: Drosophila melanogaster
Database: FlyBase gene groups
Identifier: FBgg0001634

Members (3):
- Tcs6 (Threonyl-carbamoyl synthesis 6)
- Tcs3 (Threonyl-carbamoyl synthesis 3)
- Tcs5 (Threonyl-carbamoyl synthesis 5)
